GO term: nuclear migration
Species: Mus musculus
Database: Gene Ontology annotations
Description: The directed movement of the nucleus to a specific location within a cell.
Identifier: GO:0007097
Synonyms: establishment of position of nucleus; nuclear movement; nuclear positioning; nucleus migration; nucleus positioning; positioning of nucleus
Parent terms: is a intracellular transport; is a nucleus localization; is a establishment of organelle localization
Child terms with annotated genes: interkinetic nuclear migration (10); nuclear migration along microtubule (7); nuclear migration along microfilament (2)
Aspect: biological process
Evidence codes: IBA biological aspect of ancestor; IDA direct assay; IEA electronic annotation; IMP mutant phenotype; ISO sequence orthology

Genes annotated directly (13):
- Cdc42 (cell division cycle 42): acts upstream of or within, IMP PMID:15882626; IMP PMID:16892058
- Cdc42bpa (CDC42 binding protein kinase alpha): acts upstream of or within, IMP PMID:15882626
- Fhod1 (formin homology 2 domain containing 1): acts upstream of or within, IMP PMID:7988697
- Myh10 (myosin, heavy polypeptide 10, non-muscle): acts upstream of or within, IMP (occurs in myoblast) PMID:16895968
- Nherf1 (NHERF family PDZ scaffold protein 1): involved in, IEA; ISO
- Ntn1 (netrin 1): acts upstream of or within, IDA PMID:12051827
- Nudc (nudC nuclear distribution protein): involved in, ISO; IEA
- Pafah1b1 (platelet-activating factor acetylhydrolase, isoform 1b, subunit 1): involved in, ISO; IEA
- Ptk2 (PTK2 protein tyrosine kinase 2): acts upstream of or within, IDA PMID:12941275
- Slit1 (slit guidance ligand 1): acts upstream of or within, IDA PMID:12051827
- Syne1 (spectrin repeat containing, nuclear envelope 1): acts upstream of or within, IMP (occurs in muscle cell) PMID:17267447 | involved in, IBA
- Syne2 (spectrin repeat containing, nuclear envelope 2): involved in, IBA; IEA; ISO
- Tmem201 (transmembrane protein 201): acts upstream of or within, IMP PMID:22349700

Genes annotated directly: involved in, IBA (10):
- Clmn (calmin)
- Dctn1 (dynactin 1)
- Dync1h1 (dynein cytoplasmic 1 heavy chain 1)
- Lmna (lamin A)
- Lmnb1 (lamin B1)
- Lmnb2 (lamin B2)
- Syne3 (spectrin repeat containing, nuclear envelope family member 3)
- Tacc1 (transforming, acidic coiled-coil containing protein 1)
- Tacc2 (transforming, acidic coiled-coil containing protein 2)
- Tacc3 (transforming, acidic coiled-coil containing protein 3)

Further genes annotated to more specific terms (12):
Actr1a, Actr1b, Cep120, Dctn2, Dock7, Hhex, Hook3, Kif1a, Pax6, Pcm1, Sun1, Sun2
